# camera-type eye morphogenesis

Organism: Homo sapiens
Source: Harmonizome dataset GO Biological Process Annotations
Set type: biological process
Association: gene-biological process associations from curated gene annotations
Measurement: association by literature curation

The process in which the anatomical structures of the eye are generated and organized. The camera-type eye is an organ of sight that receives light through an aperture and focuses it through a lens, projecting it on a photoreceptor field. (Gene Ontology, GO_0048593)

Genes (17):
AQP1, AQP5, COL8A1, COL8A2, EPHB1, EPHB2, GDF11, GLI3, IFT122, MFN2, NF1, RING1, SHROOM2, SKI, TENM3, VEGFA, YY1

Link: http://amigo.geneontology.org/amigo/term/GO:0048593
